Organism: Homo sapiens
Source: Enrichr library BioPlex 2017
Set type: proteins that physically interact with the named protein or belong to its complex
Resource: http://bioplex.hms.harvard.edu/

Genes (11):
- RASSF6 (Ras association domain family member 6)
- ZNF133 (zinc finger protein 133)
- ZNF695 (zinc finger protein 695)
- VAPB (VAMP associated protein B and C)
- RASSF1 (Ras association domain family member 1)
- KIF2B (kinesin family member 2B)
- BTRC (beta-transducin repeat containing E3 ubiquitin protein ligase)
- RASSF2 (Ras association domain family member 2)
- VAPA (VAMP associated protein A)
- ADCYAP1 (adenylate cyclase activating polypeptide 1)
- SAV1 (salvador family WW domain containing protein 1)

Set: STK4
